# ATP-dependent NAD(P)H-hydrate dehydratase activity

Organism: Macaca mulatta
Source: Gene Ontology annotations
Aspect: molecular function
Evidence codes: IBA biological aspect of ancestor; IEA electronic annotation; ISS sequence or structural similarity

Catalysis of the reaction: (6S)-6beta-hydroxy-1,4,5,6-tetrahydronicotinamide adenine dinucleotide + ATP = ADP + H+ + NAD(P)H + phosphate.

Genes annotated directly (1):
- NAXD (NAD(P)HX dehydratase): enables, IEA; IBA; ISS

Identifier: GO:0047453
Synonyms: ATP-dependent H(4)NAD(P)OH dehydratase activity; ATP-dependent H4NAD(P)OH dehydratase activity
Parent terms: is a hydro-lyase activity
